Set: Hematologic cancer
Species: Homo sapiens
Database: Enrichr library Jensen DISEASES
Set type: genes associated with a disease
Resource: http://diseases.jensenlab.org/

Genes (10):
ASXL1, CEBPA, CSF1R, GATA1, GATA2, MPL, RUNX1, SETBP1, SRSF2, U2AF1
